Transcription factor: ZBTB42 (zinc finger and BTB domain containing 42) (part 2 of 2)
Species: Homo sapiens
Database: TFLink, small- and large-scale evidence

Targets, continued:
NAGK, KRT8, NDUFB7, NBPF15, TM7SF3, ADRB1, MIER1, GABARAP, DLG4, TP73, RBM4, NCOR2, NDRG1, CRNKL1, GDNF, ARSG, DTD1, SAMD9, ZBTB21, SC5D, RAPGEF3, IQCB1, LMNA, SEMA5B, CEBPA,
SLC2A1, PRMT9, UFSP2, YWHAZ, EXOC4, CYSTM1, FRMD5, MRPS30, DACH2, TNNT2, SKIL, SSBP2, RERE, CAPN5, NFATC4, CLSTN1, NRG3, CT62, CORO1C, ELN, PRCD, TLCD3A, HMGN5, POLR2K, MIEF1,
PLD1, MEGF10, ELOA, SDAD1, TRAPPC2, ADAMTS1, DAAM2, PMP22, CAPNS1, ZHX3, TSEN34, ADCK2, HNRNPH2, DNAAF19, OTOF, ENPP4, LMNTD1, DISC1, UBA6, RIOK2, LSG1, UBE2O, ARRB2, PLEKHM1, EPB41,
C1orf35, PEMT, SNCA, RALGPS2, LNPEP, CUL9, PLEKHH1, GRHL3, PTK2, BET1, QTRT2, IFFO2, ATG13, FDXR, C16orf89, LRRC34, GNL1, HMSD, LRP6, SCAI, TBC1D10B, TRIM36, TACC2, HAGHL, HECTD3,
PRKAG2, OPRL1, MRPL46, SRSF4, ARK2N, EPHA4, TMED1, MAPK1IP1L, MRPL51, KMT2E, NAV2, RTF2, TRERF1, WDR89, CLYBL, SERINC4, TTC6, ARID5A, RPL17-C18orf32, ZSCAN12, TSPAN5, MPP2, MEA1, MTARC1, C14orf93,
TIGD7, REX1BD, ATP6V1B2, DPCD, FAM8A1, TXNL1, ZSWIM1, ZNF580, ADK, LAMA3, TSPAN9, ZNF791, PTGS2, AHCYL1, GAS1, FOXA1, GAB1, DNAJC25-GNG10, SLC25A18, ADAT2, ATP2A3, PCMT1, WNT9B, AASDHPPT, MRPL38,
RNF216, CTNNBIP1, DPYSL5, ARNT, DYNLRB1, ETFA, PPM1N, DHX30, SUPV3L1, PJA2, SLC7A11, KDM4A, CDCA5, SART3, FXYD2, MYOM1, HLA-DPB1, ZNF10, PPP2R3C, SYNRG, SLC9A1, EIF3G, CNOT8, GRAMD4, CDCA2,
AGXT, UROD, FYTTD1, GALNT3, DENND3, GRHPR, PRELID3A, CCNG2, ORC6, RGS7, CBFA2T2, NRN1, YTHDF2, CDC50A, BAZ2A, OSGEP, RDH11, TM9SF1, RBM18, LIN7B, KLC1, C3orf80, TMEM79, PINX1, ZKSCAN8,
SAT2, SH3RF3, RRP1, HECW2, SSC4D, PEDS1-UBE2V1, LASP1, LYPD6, GIGYF1, INPPL1, CLIC1, TSTD2, CDC42EP2, STK25, WNT11, PACRG, RPS4X, FNBP4, NAT10, PPP1R18, SFSWAP, N4BP2L1, KDM4B, MPZL3, WDR45B,
EFCAB11, GOLGA5, PRPSAP1, LRRC8C, RHBDF1, UBE4B, REXO5, ABCE1, FSCN3, PRKDC, ELAVL2, NME2, TMEM105, TUBA1A, PGD, CFAP410, ANK3, JAKMIP2, SMAD3, SLC16A2, RGS12, F12, MKRN1, WWP2, DDX11,
MARCHF9, EIF2AK4, KYAT1, MT-ND6, TRIM2, ATXN2L, ZNF628, TMEM132E, MAFA, FAM163B, ITPR1, PLA2G4C, SNUPN, CAMK2N1, C2orf81, GGACT, COL5A3, SPATA17, GRIP1, RNF40, TANC1, CYBA, TCN2, GPR176, TMEM187,
VPS13B, ATXN1, CNKSR2, CMTR1, ZBTB40, SKAP2, SPMIP2, CARHSP1, SLC4A1, SYNGR2, BARX2, GOLGA2, NMRAL1, CDKN2A, PTPN21, MPST, NIPAL1, RTEL1-TNFRSF6B, TYSND1, LGMN, MIGA1, MDC1, CD2BP2, EIF5A2, RNF141,
PLEKHF1, COPA, SERF2, SEC31A, CCNA2, CAV1, CATSPERE, COPS6, DDX59, KCNJ5-AS1, NECAP1, STX1A, SLC27A3, ARHGEF25, PHGDH, R3HDM2, RBM45, COMMD1, MOSPD2, TMEM147, CHD3, MET, GPRC5B, LDAH, PCNP,
THAP12, RAB14, ELMO1, PLCXD1, PCF11, NBDY, FBXO33, PHF13, IL17D, SLC16A7, CCDC184, RAB5B, SPTY2D1, ZNF558, PTP4A2, BHLHE40, ZFPM2, CUEDC1, HPF1, ELF1, CLSTN3, UFC1, ZFAND1, WDR55, RPL23,
FBXL14, DSE, TRMT11, MIMS2, SENP2, P3H2, FOXF1, LHFPL3, RPS6, CLDN7, TCP11L2, ALDOA, IGSF9, ALDH6A1, IGHV3-72, PARP9, CALD1, SNRPD1, SLC6A8, ACE, CREM, TBXA2R, GFM1, SKIC8, AFF1,
SLC26A2, MPO, TLR5, PIAS3, MAD2L2, CERCAM, PAX2, ZNF396, SHH, DNAJB4, PBXIP1, SLCO3A1, BCL2L13, GJC1, TTI2, GLMP, FANCG, DAPK3, GNA12, AGAP5, ZMYND8, RPS19, RSPH3, MSANTD1, AKT2,
ITSN1, RACK1, ZNF23, SURF6, TAF1D, F5, SOX7, CCDC146, TAF1, ICE1, SDR39U1, CFAP263, YAF2, CAPZA1, IGLV6-57, ZDHHC12, ANKRD46, ZMPSTE24, ELL3, TRGV1, FAM117A, WBP4, NOL4L, KIAA0319L, CELSR2,
BLM, SLC38A9, INSR, CFAP119, TJAP1, TAF9B, RND2, PNLIPRP1, PHLPP2, EPHB4, EPOR, HNRNPL, ROCK1, KCNK13, SRCIN1, TAF8, CAPN2, ZNF862, C19orf38, RAB43, CASTOR1, PNPLA6, SLCO4C1, SERINC2, NPDC1,
DLG2, PHB2, THSD4, ST8SIA4, DDX39A, RFFL, IL17RB, TUFM, ACIN1, PLA2G6, ANKRD9, CHPF2, CH25H, GRAMD1B, MMD, MINPP1, METTL4, LHX6, CD55, UNC5B, ATRIP, MTCH1, ZKSCAN2, CERK, CCNY,
CCNF, BRINP2, HMGN1, DMTF1, POMP, TXLNA, EIF4A1, GUK1, GALNS, GAPDH, ZNF714, GPR146, SPECC1, MASP2, CXXC1, SLC35D4, GPSM1, SMAD2, NAB2, ZBTB2, EEF1AKMT4, NAXE, ADGRF3, MCM9, CLIP1,
ELOVL1, ACO1, BLOC1S6, HSD3B7, PRKAR1A, STMND1, PLA2G4F, TNFRSF19, ANTKMT, PHPT1, MEX3C, ARC, PGM3, FHIP2B, SETD1B, TMEM14B, HOXA6, AAMP, TARDBP, ACTN2, COPS7B, TTL, ERBB3, CMTM7, SLC25A27,
CCNA1, SLC26A6, RPRD2, SURF1, CYTH3, ACSM3, DPYSL3, NUP155, BAX, RHOBTB3, SERPINB8, MAPK7, FGD6, RANGAP1, CNTN1, B3GNT5, PTPA, CHRNE, HMG20A, GOLPH3L, TRIM37, GSK3B, INTS6, NCSTN, ZKSCAN5,
RARA, MRPL55, METTL23, BICD2, PIGN, TPH2, KITLG, RNF121, GPRC5A, TRAK2, SAMD4A, ALOX5, TRIP10, CHAC1, TRAFD1, PLXDC1, CDK5R2, ST6GALNAC2, CAB39L, PRRG2, UBAP2L, GFI1, MASP1, SLC25A26, UCP2,
TNFRSF10B, SMNDC1, SAXO1, STEAP1, PREB, ZNF843, COXFA4L2, CERT1, PPP2R3B, PTCH1, EDEM2, EDN1, SYCE2, MEOX1, BCAR3, CDC14B, PHKA1, THSD1, E2F7, DBT, CCT8, ANKS1B, MCM3, FBXO41, CIBAR2,
FAN1, LRRC46, SULF2, DOC2A, AVEN, WDR35, TPR, PRR3, TOM1L1, SLC39A6, GPATCH11, UTP15, TXNIP, FAM20A, ARL5B, ST7, ZNF711, GFRA1, STAT5B, CAPN8, ALCAM, SIDT2, CKAP2L, PUS7L, ITGB1,
TEAD1, PPP1R11, TCAF1, NBPF12, SDK2, RPL27A, CRLS1, CIROZ, PITPNC1, GALK1, RAB10, AP1M1, LAMTOR5, ZNF200, ATP5MC2, ZNF529, CIC, TBCA, ZFHX2, RAB1B, PCOLCE, PHACTR4, HOXA13, NOMO1, ZDHHC9,
SEC23B, RPL23A, MAN2C1, RGP1, RPUSD1, ZNF778, TEX14, RPS6KB2, SAXO4, UBA2, BIVM, TUBGCP5, CCDC32, TYK2, PBK, EIF4E, HNRNPF, NBEAL1, CTBS, DROSHA, TPT1, MYH9, PPP4R3A, SCN7A, PMAIP1,
PRKCQ, CCT7, SACK1B, AADAT, FAM89B, PIGQ, NTHL1, MEIS2, NTN3, CAPRIN2, TMEM65, VKORC1, TM9SF4, GPBP1, PEAK1, AP3B2, ZNF708, DHX8, OSBPL1A, CIAO3, MRPL16, TCEA3, UBE2QL1, UHRF1, CMC1,
TMSB15A, NRF1, NFIL3, CYLD, VMAC, IRF9, SERPINE1, TUBB2B, ZNF324B, BCAR1, PHYH, MTHFS, MAMSTR, GDF15, OSBP2, IL10RB, XPO7, EMC3, GLIPR1L1, STX11, ZNF250, ZNF438, SFR1, WASHC5, RPL12,
HSPA9, CRLF3, TSC22D1, NFKBIA, MCF2, VMP1, MRPL34, SPG11, CMTM3, OST4, KCNJ2, EVL, XXYLT1, CACNA1G, DDHD1, TSEN2, HPS4, C17orf67, BCL9, RPL11, TIMM8B, IGFBP6, ITIH4, WSCD2, BTBD6,
TSPAN3, IQANK1, ZFYVE9, RNF149, SMARCD3, CPM, CDK8, GNAZ, MAX, SETD1A, SYT8, NAA80, PIN4, OGFOD2, KIAA1217, CCNL1, PNKD, SIRT6, LIN54, PLPP3, RAB36, DISP2, SMPD2, ZBTB35, PHF7,
FRMD6, RPP40, CACNA1D, C20orf141, PSMD9, PDIA5, LRRC52, DDIT4, TJP3, SH3D19, SPATS2, PLPP1, NRG2, YPEL5, UAP1L1, ZMYND12, SAYSD1, IARS1, SYT17, TXNRD2, CASTOR3P, RPUSD4, NUDT21, ETNK1, C12orf76,
AGAP3, DCTPP1, RNF43, BCL9L, TMEM263, KHSRP, SINHCAF, ANAPC5, PCYOX1L, MLYCD, DPF3, MED9, PSMB1, SLC25A13, HEATR3, PHLPP1, CEP83, LTBP4, ANPEP, ECE2, CWC25, SLC60A1, LSR, UBE4A, PTEN,
ARHGEF26, ZNF37A, SGPP1, IAH1, ERMN, INO80E, PIGL, ASRGL1, MORN1, DHX36, MICB, LIN52, APOLD1, CACNA1A, ZFTRAF1, RAB3GAP2, IGFBP3, RAB4A, GON4L, DPH5, ZNF219, C22orf23, TTI1, DBNDD1, APOOL,
STRN3, PTPRF, MAP7, MAP1A, PGF, TCF4, STUB1, ADD2, CPNE8, PEF1, HEBP1, AKAP1, BLVRA, SYVN1, PDLIM7, SEMA3D, GRAMD2A, GPHRA, PARP4, USP31, SAMTOR, ACLY, SAC3D1, LBHD1, ST20,
CDCA7, NABP1, CMAS, ATL2, USP32, RWDD2A, ESR2, HARBI1, AARS2, TXN, PAM, CBX3, MYO19, PRSS23, CFDP1, TCF19, EPC1, TRMT5, PML, SMYD4, CHRM1, PLA2G15, TTC38, CIROP, ELK4,
MAP7D1, RGS16, BRCA1, CTSB, WDR38, ERO1B, ZBTB14, CCT6B, WFDC3, TMEM250, LRRC74B, LIN9, CHDH, PLEKHG1, ZEB2, DNAAF3, FOXB1, GPI, CLIC5, CHMP4C, FBXO31, TMEM120B, DAB1, GCSH, TPP2,
CEP170B, CSMD3, NUP214, KANK3, SLC39A11, CCDC9B, SWI5, AKNA, HERPUD2, STX3, CKAP5, CYB561D1, TRAF4, B3GALT2, MRTFA, TPP1, LY6K, NAA30, HOOK2, MRPL27, CMSS1, APOBEC3A, RTN4, ANKRD34A, LXN,
TMEM25, DERL3, TYRO3, ERBB4, FBLN5, SIRT1, PCDH9, HMOX2, ZDHHC17, CCDC90B, CSF1, PPP1R12A, HJURP, LRRC20, FGF12, GHDC, ABRACL, GFER, HDGF, CCDC106, BIRC6, HYAL3, CDC42BPG, RECQL4, GPRC5C,
SLC44A1, DAP, GREM2, IGLV1-47, SOAT2, POLR3G, BBX, HCFC1, FBN1, MYL12B, SMAD7, POGLUT2, USP9X, DLAT, SYNJ2BP, SLC1A3, TMEM106B, DUS3L, NCAPD2, SKA1, RTEL1, NAP1L3, ITGA4, PDE5A, SOCS2,
SHCBP1, TMEM130, RFTN1, ACVR2B, LRRC58, BCKDHA, SRRD, TRAM1, IKBIP, GAS2, COPS2, FLVCR1, TBX18, UQCC6, MTSS2, SEC22B, PTGES, FKBP2, STXBP5, DUSP19, SLC6A9, RNF139, ZSWIM9, PTPN6, MIEF2,
NEFL, TMCC3, RAP1GAP2, ECE1, ATN1, PKIG, FBXL4, TNFSF12, H4C1, IL12B, PACSIN2, SPAG4, SAMD14, FBXW9, VPS33A, GLI3, RNF152, TBCB, CTSA, WDR76, SNRNP35, COPS7A, ALDH1A2, EIF3D, PPP2R5A,
ZMYM4, COX16, MIA3, MYO5C, KIF3B, KCNS3, PSMG1, STRBP, NECAB3, HSPE1-MOB4, UBE2Q1, MAPT, MT-ND5, PTGER2, PLAT, COPS4, PTPN4, ANO8, APOO, GALNT2, DDX20, ERF, PHF3, KCNF1, RNF167,
BAIAP2, MCM4, IL6, YTHDF1, STING1, CFAP157, MNAT1, CBX1, ARIH1, CALHM5, CDK12, PGAP1, REEP5, TET3, TBL1X, SHB, MYRF, MAPK14, HMGB1, SBDS, KHNYN, CSNK2A1, SLC68A1, COL4A2, UBP1,
S1PR1, TCF7L2, PCDH19, USP43, FAIM2, GPBP1L1, RAPH1, NUBP1, HOXC10, NRAS, VEZT, VWA7, RNF25, PEG10, RBFOX2, PIK3AP1, CYP4F3, NRM, HTR5A, TFIP11, MRNIP, SLC39A2, AP1S1, ID4, DONSON,
ADGRF5, NLRP1, SCAMP1, NOTCH1, BRD2, AIG1, STAMBPL1, AREL1, NSMCE2, CALCOCO1, ANKRD10, VDAC2, CD37, NEK2, CHCT1, DMKN, EPSTI1, E2F2, ABTB3, WDR41, NDE1, DZIP1L, HMGCS1, C2CD2L, TCP11L1,
KDM8, VPS36, MAFK, PLCH1, MCCC1, MAPKAPK5, SPRY1, PIAS1, WDFY4, LIPG, XPO6, KCNMB4, STMN4, DNAJC18, GARS1, FRMD4B, UBE2K, NDUFAF5, PPIL6, TTC13, ABCD2, RCAN2, HSPBAP1, VWC2L, HSPA1B,
NPTN, ASPH, ICE2, HPSE, HSF2BP, ANKRD11, NAA40, SLC25A22, FASTKD5, APC, C11orf52, OIP5, TSEN15, MAD2L1, BLOC1S3, POC5, TBC1D30, DEF8, CDC123, PPM1L, MAFB, THAP8, ATAD3A, KLHL11, ADGRL3,
SAMD3, PACSIN3, SVOP, SLAIN1, REV3L, RAB11FIP4, PIWIL4, STXBP5L, KLRK1, VTN, CDCA3, MBLAC2, KIF25, TMEM63C, UVRAG, MSL2, MCTP2, BAD, DENND1A, NCBP1, NCKAP5L, ADAMTS6, TALDO1, SLC25A11, RUFY1,
CDC73, TSC22D2, SLC25A44, AGBL5, SNCG, CALR, BICRAL, EPB41L4A, ID2, RSPH1, PRKACA, PTBP1, IMP3, C2orf15, SERTAD2, ERMP1, NAA25, MRPL40, OSBPL6, MIER3, NCBP2AS2, PCSK6, SOX5, PANK4, ICMT,
EYA3, ZFP91-CNTF, NBN, SBK1, ZSCAN25, CPE, ST7L, RAB6B, PTMA, SHKBP1, HOXB3, PSIP1, SLC39A13, PAK3, DUSP14, TXNDC15, NSMF, GCNT1, PPARGC1B, NR1H2, MICOS10-NBL1, NMT2, ERP29, FAS, KLHDC8A,
CNOT7, SCARB1, AP5S1, SMIM5, RBM42, LMO4, DNTTIP2, PLXNB3, TRIM41, CYP46A1, ENAH, CABP1, PAIP2, GALNTL5, FADS1, MBD3, CFAP74, DGAT2, ASIC2, RANBP9, TRADD, CDC23, CDT1, ZDHHC24, ASNS,
SELENOV, LENG8, PGCKA1, SAMD5, IER3, KLRC2, TRMT1L, DRG1, ERCC5, PGPEP1, DCLRE1B, PSMD10, MARCHF3, STAT1, ELP3, PITX1, APLF, PPHLN1, WDR25, TTC7A, SLC41A1, NTMT1, PCDHA10, RABGEF1, MSL1,
IQCN, ALG3, GLT8D2, SPPL2A, AFF3, PRMT5, NPPA, PHF5A, ROBO3, WDR4, GRM2, UBE3C, CDH23, SLF2, ATP1B1, RND1, ZNF510, METTL5, CILP, GFRA3, MRPS21, DAXX, VIPAS39, SMIM13, CLIC4,
MTRR, ADPRHL1, TSR2, PRPSAP2, SMIM7, HSD11B1L, SURF4, MARK1, PLA2G4A, IGFLR1, UGP2, PIP5KL1, MPP1, ENDOU, EMC4, RNF31, HNRNPDL, IL17RD, BHLHE41, ETHE1, ZNF484, MOCOS, IGSF3, TATDN2, SKIC3,
PAICS, NT5DC3, BMPR1A, SLC35C1, GTF2H5, IFNAR1, RCCD1, ZNF644, CPNE9, SP3, SLC49A3, MCPH1, PCSK2, RAD51, AP3D1, SLC24A1, RASAL1, ZNF285, NR2F2, NR4A1, AGBL3, SZRD1, GRSF1, NHSL1, SHLD2,
TUBB4A, JPT2, SLC25A45, MED30, SPPL2B, PRPF38B, CA11, RIN3, NELFE, KLHDC3, DNAH11, ANKDD1B, CREBL2, PIK3R5, CPEB1, CHURC1-FNTB, ORMDL3, MORC4, MRRF, TRIM47, CNOT6, SLC35E1, DEGS1, OVCA2, WIZ,
ZNF860, LMOD1, TES, MAGOH, MEX3D, MCIDAS, FBXO10, SULF1, PITRM1, BPTF, MIPEP, PLEKHG4B, NOL8, GCGR, SIGMAR1, FRA10AC1, SLC39A3, PDSS2, CADPS2, LONRF3, SNAI2, QSER1, DDHD2, MTMR4, STEAP3,
SAMD13, SRM, PSMD8, BCL6, UNC13D, PARVG, R3HDM1, TEX261, SSBP3, POU2F3, TRIB1, ACOT11, PAPSS1, ANKRD36, GPR108, TLK2, CEP135, EDC3, TPK1, CACNA1C, STON1, CADM2, PDZD11, SP7, WDR20,
INTS9, G3BP2, KXD1, VEZF1, LRRC14, PIH1D2, IFI27L1, FEM1C, ID1, ANKRD36C, INTS14, SLC9A6, PTP4A1, MESP1, ALPL, GIPC1, FKBP1A, URI1, ARHGAP4, ATP10D, SUCLA2, ACTB, SLC35F1, EIF3H, EPDR1,
PARN, TUBB4B, RSBN1, NPAS3, ACOT7, GHR, POFUT3, MAP3K2, IGFL4, ZNF70, KLF15, KRTCAP2, ESRP2, PWWP3A, ADD3, TRIM32, GLA, ACAA1, KLHDC2, LRRC40, SMTNL2, ATPAF2, PTOV1, NLN, SPAG9,
CAMKV, TAF13, CEP152, KLHL24, REEP2, MBD3L1, VAMP1, TTC9, EIF4E2, CDC14A, LAMTOR2, FAM133A, CFAP206, PSD, PRRC2A, EXO1, ZC3H10, FHIP1A, G3BP1, ABHD12, ANO6, CENPP, TLE6, SETDB1, MTHFR,
TMEM123, MIP, FAM228B, MCCC2, GLB1L, SERPINF1, NKAIN2, HELQ, EZR, TMEFF2, MPG, CEP19, ZGRF1, ARG2, DNAI3, RALB, SGK3, TWF2, NEK8, GPR39, FAM13C, PARP2, TPBG, FKBPL, PCSK1,
DNAJC25, FBXO8, NARS1, ARL6IP6, CALCR, KLHDC8B, BNC2, PHACTR2, COMMD6, SMOX, BCL10, ETFDH, EFCAB14, HIC1, THAP7, SOCS4, SLC25A4, H1-10, CCAR1, DDX24, ADGRB2, PPP1R3D, CCDC88A, RFESD, PMEL,
ABCA4, RORA, MAGED2, FOXO3, NOCT, TFG, ZFYVE19, SYT11, WDR7, PIGV, DCAF11, MNS1, SNF8, PPP1R37, BTD, ARL6IP5, EVI2A, RANBP1, RRP8, NUDT6, C6orf58, CCDC183, HSPD1, LRRC71, NUP43,
RGS8, EPHA7, WDR54, GLIS1, ZNF182, PDZD2, FGGY, TMEM14C, MRPL44, MED26, PTPN7, PTPN1, DLX6, REEP3, RCC2, EDA, LPIN1, DYSF, CHST15, NOXO1, GNAI2, ZBTB12, SCARF1, TRAPPC2L, ADCY4,
TEP1, UBE2D3, PAK1IP1, KANK4, ATP5MF-PTCD1, DNAJC17, RBSN, GADD45A, MATR3, ARHGEF17, LRCH1, HOXA5, SPRY3, SON, CACNA2D4, DNAJB2, ISG15, OSER1, EEF1D, DPH1, PGBD5, HCFC2, ZBTB42, SELENOK, ST3GAL5,
ATP4A, CCNL2, PTPRK, RCN2, PPP1R7, HSPA4L, DGKZ, OXCT1, STAU2, SENP6, ATP6V0A2, SENP8, AVPR1A, TTC3, CPED1, TMEM63A, ARID1B, SREBF2, KRABD2, ZNF79, ELAPOR1, PROX1, PACC1, TARS1, CEP170,
GTF2E2, TUSC2, WDR74, NUDT17, POMT2, PPIB, COMT, ABTB2, AP1S3, CTBP2, ERCC1, ATP2B4, AP2S1, ACTN3, PIP4P2, SEMA3A, SHOC2, SRSF2, NEGR1, NGEF, SDHD, ANKRA2, TRIM25, GPC5, E4F1,
ETV4, ITGB3BP, ZFP69B, CCNE2, XRCC1, TMEM69, CYP2E1, PTPN23, HOMEZ, SLC1A5, CACNG4, TMEM256-PLSCR3, UBE2G1, SPOCK2, FOXP1, TM2D3, FLT4, SLC35E4, PPAT, DRAXIN, DCAF5, STIM1, SLC30A10, AKR1B1, TTLL5,
PTRH2, GPER1, CALM3, TREX1, LDLR, PA2G4, FAM78B, TMEM259, NLRC5, ZNF566, ATG9B, VGLL3, TRPC1, FAAH, PIDD1, EXOC6B, STAR, KLF5, DFFB, LRBA, TMEM116, IL4, TLE1, STKLD1, SEPTIN9,
CYB5R3, SEMA4B, PRM3, SLC25A24, CLASP2, SAAL1, JADE3, TMSB15B, ASAP3, SPMAP2L, MAML3, MGAT1, USHBP1, PDE7A, CYP39A1, IGF1R, FTH1, GLS2, ADGRA2, POLH, ATF3, SSX2IP, KIAA0319, GPR149, NUDT4,
ATP6V1G2-DDX39B, FAM193B, NFIC, QSOX1, ERICH5, USP42, PCBP3, TRMT2A, ZNRF2, COASY, TRIM46, PLRG1, PODXL, TRABD, ZAR1L, C4orf46, IMPDH2, KLF9, GPAT4, TRIM7, NRN1L, LZTS2, GPA33, MAP3K7, DHX57,
NAA60, C2CD5, DDX55, SKP2, CEP192, RPL19, PRORP, TIGD1, GNMT, HP1BP3, TUT7, TST, DNAJC1, NRIP1, POLDIP3, PIGX, PSTPIP1, SEC62, ABLIM1, LRRC41, ZIC2, CINP, PRMT1, ARF5, CEP44,
ATXN2, CCNO, ZNF839, DNMT1, HS3ST3A1, POLR1D, SALL2, OSGIN2, CLU, CAMSAP3, POU6F1, NCOA1, ATP5MF, MMADHC, NAB1, DAB2, STAM, TENM4, MDM4, ATP6V0C, DIS3L2, UQCRC1, CFAP99, CCDC38, PES1,
PDGFB, SNX4, WDR49, OCIAD1, RAB2A, APEX1, PLSCR1, YAP1, NUSAP1, MIR9-1HG, SRF, LSM5, PRUNE2, ZBTB7C, SPRYD4, ANKRD13A, TSPAN13, UBE2W, MAP6, ACHE, MRPS16, DDX5, NAV1, UBA1, MSH3,
ZNF224, RGMB, C10orf143, STARD5, MANBA, CFAP96, PITX3, DYNC2I1, AK5, MGLL, POLR3A, DTNBP1, CHD1, PIMREG, ZNF594, KAT2B, ACVR1B, HOXD8, PRKN, ARHGAP32, TSPAN12, TIFA, TXNDC11, ARL2-SNX15, ZNRF3,
BAIAP3, CD82, PSMC2, KDM2A, ADGRE2, INSYN1, TIMM44, CYP1B1, SYT6, HSCB, PLAUR, PPP1R12C, TOGARAM2, OLIG2, AFG2A, RALA, FLT3, RALGPS1, HOXB6, PDCD2, ANO7, GORASP1, SH2B1, ZNF850, DUSP4,
TBC1D7, BRD7, NOTCH2NLA, MIB2, CARS1, NLGN2, ZNF136, ZNF391, PPM1H, CCT4, ETV6, FCGRT, SGIP1, EEF2, GNAS, SLC5A6, SLC35A4, CCDC69, ZNF875, DLC1, FHL3, DIRAS2, NFX1, ACBD7, SCD,
MMAB, KCNK6, SLC67A1, APBB3, ZNF491, GOLIM4, GULP1, TGFBR2, NIBAN3, ITGA2, CSPG4, ZCCHC8, PYGB, JMJD1C, MCF2L, EDC4, ZNF354C, NBR1, BTF3, PRMT2, OTULINL, ALG5, MEGF8, AMN1, NDUFA5,
WNT3A, TMEM243, DRC5, FBXL17, PTPRN, NFE2L1, SH3BP2, ATF6B, YY1AP1, METTL26, IGLV11-55, GNB3, FSTL4, ZNF227, RBMS1, ASGR1, GPR162, SLC9D1, DPH6, CAST, CX3CL1, CYP4F22, SLC22A15, NAT9, EPPK1,
YOD1, HRCT1, CHML, NAPRT, FBXO42, STAMBP, PDE10A, STK16, STARD13, LTBP1, TMTC1, SLC39A8, SYP, ARF3, C14orf180, IL17RC, MCC, CLSPN, LANCL2, NFATC2, IFI30, POC1B-GALNT4, BZW2, TSPAN31, AP3S1,
SFXN2, TERF2, SLC50A1, TIMM29, RBM6, PRDM6, RABGAP1L, MUTYH, RTCB, RREB1, ZCCHC2, ATOSB, NME1, TXLNB, FRAS1, PPFIBP1, PPP3CA, TACR1, POLR2I, CLCN6, RHCE, PHIP, ARRDC2, BRAP, C15orf61,
CENPX, NHERF2, C11orf65, COQ6, MTMR2, AGPAT1, COQ7, TLCD1, VPS29, VPS50, BTN2A2, PRSS16, CORO2A, PIK3C2B, C6orf118, CNN3, TCP1, PHLDB3, FGF20, ATP8B2, ASPHD1, HERC5, CDK18, MTUS1, UCHL5,
SYNJ2BP-COX16, TOP6BL, MBIP, ZNF106, CYGB, RAD54L, KALRN, PPP5D1P, ZNF133, GMDS, CCDC33, ARHGAP45, DBR1, ZNF724, GNB5, ZNF608, NOMO3, AHSA1, CSNK1G3, ECHDC1, TBCC, RWDD1, CDC25A, ECHDC2, AFG3L2,
PHAX, DCTN1, ESYT2, ZNF287, PHYHD1, GMFB, TXNDC9, ITGB2, PPM1F, NUP133, RBBP9, FAM120AOS, ZSCAN2, ELL, RPS6KA1, FAT3, TTLL6, LDLRAP1, ROBO2, AGPS, TYRP1, HNRNPLL, ATAD2, ITPK1, JARID2,
TPM4, MN1, GGPS1, PLS3, SYPL1, SPIRE1, CNPY3, TMEM255B, RRAGA, CMC2, MCF2L2, GGT7, PNPLA8, ESAM, PHKA2, GAL3ST4, FAM219A, MED15, GNAI1, OGDH, PTPN13, CLTC, GCHFR, FYN, SRRM2,
PNKP, PPP1CA, EHD4, CTDNEP1, PIGW, PDE4DIP, EVA1C, TAGLN2, TBKBP1, RO60, CDK5RAP3, B3GAT3, NBPF1, KCNC1, ENTPD8, MC1R, MCM5, ATP1B2, FAAH2, ZFYVE26, DMXL1, GPR180, PNPLA7, RPS28, ACOX3,
TMEM177, BOD1, ZNF226, ACSF2, CACUL1, SPAG1, SV2A, SETX, MGST3, HLCS, EMC9, DEPP1, PAFAH1B2, SEMA3C, SF3A3, LPIN2, LARGE2, TGFBRAP1, KIFAP3, DOK1, SAMD4B, PERP, TIMM50, NRP2, TLE2,
GRK1, ENTPD6, CEP104, RESF1, CDH24, PKD1L2, BAK1, CCR10, ATXN7L1, ABHD2, PAF1, LEMD3, KCTD9, FRAT2, FGFRL1, NKAIN1, SPP1, MRPL58, SPTBN1, RAB26, TMBIM4, LUZP1, KIF14, ARPC5L, HERPUD1,
CRCP, WNT7A, MFGE8, SULT1C2, ADAM11, DENND1C, RGS2, LYSMD3, RPL17, VAMP2, ANKRD13C-DT, BOD1L1, TMEM117, LCMT1, CALCOCO2, PHF8, EXD2, GPAM, HLTF, KAT7, ZNF501, OLIG1, NDST1, EEF1E1, CPEB4,
UQCR10, MYO9A, LRP12, TRIM26, PCNX4, MAD1L1, CDKN1A, ANKRD44, EOLA1, FLCN, OXSM, CDC42SE1, MLPH, KDM6B, SLC22A8, POLR2B, GNG3, HMGCR, ZNF57, OGT, PAPSS2, NPPB, ARHGAP24, TDRKH, CNP,
BAP1, RBMS3, SOX2, SCRN2, GET4, RASD2, CHRNB4, PELP1, XKR4, TMEM91, SPEN, TRIM6, CCN1, AKAP10, EFNA5, STX17, LCP1, PLEKHG3, RNASET2, PIK3CD, SPAG7, SPHK1, SSBP1, PRPF18, PNMA2,
SYDE2, MMP17, SMIM14, PLCG2, ABCF2, PADI2, RAB20, ZNF581, SFT2D3, C11orf24, ADGRE5, ENC1, EDARADD, EHD3, FFAR4, YWHAQ, ZFP62, SGK1, SP2, ATAT1, BMAL1, HMGN3, SEC14L1, POP1, NFYC,
C1GALT1, NSG2, PRADC1, AKR1A1, ZFYVE28, DHFR, RCOR2, NAA20, AMDHD1, PDXDC1, ZRANB3, BEND5, STBD1, CITED1, INAVA, TPCN1, FBLN1, ZNF627, TMEM150A, HOXB8, CXCR4, PFKP, MYCBPAP, DOP1A, GATA2,
CEP85L, PSME2, STOX2, SLC61A1, SEC16A, RAB18, SCAMP3, RBP1, DUSP6, SPMIP6, MMRN2, TMEM59L, COL8A1, WDR12, LRRC49, MRPL39, TRAF3IP2, BSDC1, RIMS2, NCOA7, CCDC163, MAP2K2, MECR, UGGT1, AP2M1,
ADAM15, RHEB, HLX, THAP5, CDC6, UBB, MYD88, CLK4, NFATC3, TENT2, SLC46A1, TRIM38, KLHL41, SEMA4C, TRMT61A, MTR, NOC4L, FREM2, PIGG, CRMP1, MRPL20, PEX6, ENPP5, OAF, YWHAE,
SQSTM1, SLC16A10, FHL1, SH3BGRL, NOL9, PTPRH, PECR, CENPN, FIGNL1, PDZD7, SCRN3, UBE2M, USP20, ANKS3, UBR1, IFFO1, F11R, SMAP1, CTTNBP2, MZB1, EIF4G2, TERF1, ZC3H7A, EFCAB8, GK,
TAF6, CDC37L1, ULK4, MTA3, CHTF18, CYP2U1
